Relations of Homo sapiens RAB18 in MSigDB transcription factor motif sets, through Pathway Commons

RAB18 has its expression controlled by E4F1; NKX2-1; NRF1.